Organism: Mus musculus
Source: MSigDB 2026.2.Mm, Mammalian Phenotype Ontology

Members (14):
- Ptpn22 (protein tyrosine phosphatase, non-receptor type 22 (lymphoid))
- Nr4a1 (nuclear receptor subfamily 4, group A, member 1)
- Bmf (BCL2 modifying factor)
- Bcl2l11 (BCL2 like 11)
- Fas (Fas cell surface death receptor)
- S1pr2 (sphingosine-1-phosphate receptor 2)
- Smad3 (SMAD family member 3)
- Cxcr4 (C-X-C motif chemokine receptor 4)
- Birc3 (baculoviral IAP repeat-containing 3)
- Dusp4 (dual specificity phosphatase 4)
- Tlr7 (toll-like receptor 7)
- Pik3cd (phosphatidylinositol-4,5-bisphosphate 3-kinase catalytic subunit delta)
- Rarres1 (retinoic acid receptor responder (tazarotene induced) 1)
- Fcgr2b (Fc receptor, IgG, low affinity IIb)

Gene list: MP_DECREASED_B_CELL_APOPTOSIS
reduction in the timing or the number of B cells undergoing programmed cell death
Exact source: MP:0008783
